microRNA: cfa-miR-375
Species: Canis lupus familiaris
Database: miRDB v6.0
Method: targets predicted by MirTarget, scored from 50 to 100; a score above 80 is most likely real

Predicted targets, score 80 to 90 (11):
- INPP4B (inositol polyphosphate-4-phosphatase type II B)
- IGSF10 (immunoglobulin superfamily member 10)
- ABHD5 (abhydrolase domain containing 5, lysophosphatidic acid acyltransferase)
- TMEM132D (transmembrane protein 132D)
- HNF1B (HNF1 homeobox B)
- LPAR4 (lysophosphatidic acid receptor 4)
- HOXD3 (homeobox D3)
- CCN2 (cellular communication network factor 2)
- NCOA7 (nuclear receptor coactivator 7)
- SEC24A (SEC24 homolog A, COPII coat complex component)
- PPP2R2A (protein phosphatase 2 regulatory subunit Balpha)

Predicted targets, score 90 to 100 (5):
- RPGRIP1 (RPGR interacting protein 1)
- DLG2 (discs large MAGUK scaffold protein 2)
- ELAVL4 (ELAV like RNA binding protein 4)
- CSF2RA (colony stimulating factor 2 receptor subunit alpha)
- RLF (RLF zinc finger)

Transcript models since retired from RefSeq, score 80 or more (34):
XM_003432964 XM_005615618 XM_005617068 XM_005617209 XM_005619419 XM_005633416 XM_005633417 XM_005633418 XM_005633419 XM_005633420 XM_005633422 XM_005633423 XM_005634550 XM_005639316 XM_005640344 XM_005640347 XM_005640714 XM_005641053 XM_005641055 XM_005641056 XM_005641057 XM_005641505 XM_014111042 XM_014116223 XM_014118259
XM_014119693 XM_014119694 XM_014122526 XM_014122527 XM_014122532 XM_014122534 XM_014122535 XM_534308 XM_845370
